Organism: Rattus norvegicus
Source: Gene Ontology annotations
Aspect: molecular function
Evidence codes: IEA electronic annotation; ISO sequence orthology

Genes annotated directly (2):
- Rpp14 (ribonuclease P/MRP subunit p14): enables, IEA
- Fasn (fatty acid synthase): enables, IEA; ISO

GO term: (3R)-hydroxyacyl-[acyl-carrier-protein] dehydratase activity
Catalysis of the reaction: a (3R)-hydroxyacyl-[acyl-carrier-protein] = a (2E)-enoyl-[acyl-carrier-protein] + H2O.
Identifier: GO:0019171
Synonyms: 3-hydroxyacyl-[acyl-carrier protein] dehydratase activity; 3-hydroxyacyl-ACP dehydratase activity
Parent terms: is a hydro-lyase activity
